Organism: Homo sapiens
Source: miEAA, GO Annotations indirect mature

microRNAs (250):
hsa-miR-106a-5p, hsa-miR-106b-5p, hsa-miR-10a-3p, hsa-miR-10b-5p, hsa-miR-1193, hsa-miR-1227-3p, hsa-miR-1233-3p, hsa-miR-1237-5p, hsa-miR-124-3p, hsa-miR-1249-5p, hsa-miR-125b-5p, hsa-miR-1262, hsa-miR-1264, hsa-miR-1266-5p, hsa-miR-1273h-5p, hsa-miR-1276, hsa-miR-1290, hsa-miR-1293, hsa-miR-1303, hsa-miR-130a-3p, hsa-miR-132-3p, hsa-miR-133a-3p, hsa-miR-133b, hsa-miR-139-3p, hsa-miR-142-5p,
hsa-miR-146a-3p, hsa-miR-146b-3p, hsa-miR-149-3p, hsa-miR-150-5p, hsa-miR-154-5p, hsa-miR-16-5p, hsa-miR-17-5p, hsa-miR-181a-5p, hsa-miR-181b-5p, hsa-miR-181c-5p, hsa-miR-181d-5p, hsa-miR-1827, hsa-miR-186-5p, hsa-miR-1910-3p, hsa-miR-1914-5p, hsa-miR-192-5p, hsa-miR-193b-3p, hsa-miR-198, hsa-miR-19a-3p, hsa-miR-19b-3p, hsa-miR-20a-5p, hsa-miR-20b-5p, hsa-miR-21-5p, hsa-miR-210-3p, hsa-miR-2116-3p,
hsa-miR-214-5p, hsa-miR-215-5p, hsa-miR-224-3p, hsa-miR-24-3p, hsa-miR-2467-3p, hsa-miR-2681-5p, hsa-miR-26b-5p, hsa-miR-301a-5p, hsa-miR-301b-5p, hsa-miR-302a-3p, hsa-miR-302b-3p, hsa-miR-302c-3p, hsa-miR-302c-5p, hsa-miR-302d-3p, hsa-miR-302e, hsa-miR-3064-5p, hsa-miR-30b-3p, hsa-miR-30d-5p, hsa-miR-3126-5p, hsa-miR-3127-5p, hsa-miR-3143, hsa-miR-3175, hsa-miR-3180, hsa-miR-3180-3p, hsa-miR-3192-5p,
hsa-miR-3196, hsa-miR-320a-3p, hsa-miR-320b, hsa-miR-320c, hsa-miR-320d, hsa-miR-320e, hsa-miR-323a-5p, hsa-miR-324-5p, hsa-miR-335-5p, hsa-miR-33b-5p, hsa-miR-34a-5p, hsa-miR-34b-3p, hsa-miR-3609, hsa-miR-3612, hsa-miR-3614-5p, hsa-miR-363-5p, hsa-miR-3688-3p, hsa-miR-3689a-3p, hsa-miR-3689b-3p, hsa-miR-3689c, hsa-miR-3691-3p, hsa-miR-3692-3p, hsa-miR-370-5p, hsa-miR-372-3p, hsa-miR-373-3p,
hsa-miR-375-3p, hsa-miR-376a-3p, hsa-miR-376b-3p, hsa-miR-377-5p, hsa-miR-383-3p, hsa-miR-3918, hsa-miR-3921, hsa-miR-3922-5p, hsa-miR-421, hsa-miR-423-5p, hsa-miR-4252, hsa-miR-4257, hsa-miR-4272, hsa-miR-4276, hsa-miR-4284, hsa-miR-4286, hsa-miR-4323, hsa-miR-4429, hsa-miR-4443, hsa-miR-4483, hsa-miR-4488, hsa-miR-4504, hsa-miR-4518, hsa-miR-451b, hsa-miR-4522,
hsa-miR-455-3p, hsa-miR-4640-3p, hsa-miR-4640-5p, hsa-miR-4653-3p, hsa-miR-4653-5p, hsa-miR-4685-5p, hsa-miR-4687-3p, hsa-miR-4687-5p, hsa-miR-4697-5p, hsa-miR-4701-3p, hsa-miR-4708-3p, hsa-miR-4709-5p, hsa-miR-4713-5p, hsa-miR-4714-5p, hsa-miR-4717-3p, hsa-miR-4726-5p, hsa-miR-4728-5p, hsa-miR-4733-3p, hsa-miR-4743-5p, hsa-miR-4753-5p, hsa-miR-4758-3p, hsa-miR-4760-3p, hsa-miR-4766-5p, hsa-miR-4779, hsa-miR-4793-3p,
hsa-miR-4796-3p, hsa-miR-4802-3p, hsa-miR-488-5p, hsa-miR-490-3p, hsa-miR-505-3p, hsa-miR-508-5p, hsa-miR-5190, hsa-miR-519d-3p, hsa-miR-520a-3p, hsa-miR-520b-3p, hsa-miR-520c-3p, hsa-miR-520d-3p, hsa-miR-520e-3p, hsa-miR-520f-3p, hsa-miR-526b-3p, hsa-miR-532-3p, hsa-miR-541-5p, hsa-miR-548ah-5p, hsa-miR-550b-2-5p, hsa-miR-5589-5p, hsa-miR-5590-3p, hsa-miR-564, hsa-miR-586, hsa-miR-593-3p, hsa-miR-595,
hsa-miR-6086, hsa-miR-636, hsa-miR-6499-3p, hsa-miR-650, hsa-miR-6500-3p, hsa-miR-6501-3p, hsa-miR-6504-5p, hsa-miR-651-5p, hsa-miR-6511a-5p, hsa-miR-6512-3p, hsa-miR-6514-3p, hsa-miR-6514-5p, hsa-miR-6515-5p, hsa-miR-6516-5p, hsa-miR-6720-5p, hsa-miR-6736-5p, hsa-miR-6741-5p, hsa-miR-6745, hsa-miR-6749-3p, hsa-miR-6753-5p, hsa-miR-6756-5p, hsa-miR-6766-5p, hsa-miR-6769a-5p, hsa-miR-6769b-5p, hsa-miR-6776-5p,
hsa-miR-6779-3p, hsa-miR-6779-5p, hsa-miR-6780a-5p, hsa-miR-6783-5p, hsa-miR-6785-5p, hsa-miR-6797-5p, hsa-miR-6798-5p, hsa-miR-6799-5p, hsa-miR-6801-5p, hsa-miR-6802-3p, hsa-miR-6805-5p, hsa-miR-6807-5p, hsa-miR-6808-3p, hsa-miR-6811-3p, hsa-miR-6814-5p, hsa-miR-6816-5p, hsa-miR-6818-3p, hsa-miR-6823-5p, hsa-miR-6826-5p, hsa-miR-6837-5p, hsa-miR-6842-5p, hsa-miR-6843-3p, hsa-miR-6847-3p, hsa-miR-6848-3p, hsa-miR-6849-3p,
hsa-miR-6875-5p, hsa-miR-6879-3p, hsa-miR-6883-5p, hsa-miR-6894-5p, hsa-miR-6895-3p, hsa-miR-6895-5p, hsa-miR-7106-5p, hsa-miR-7150, hsa-miR-7151-3p, hsa-miR-7154-3p, hsa-miR-7159-5p, hsa-miR-744-5p, hsa-miR-765, hsa-miR-766-3p, hsa-miR-766-5p, hsa-miR-7703, hsa-miR-7851-3p, hsa-miR-7973, hsa-miR-7974, hsa-miR-885-3p, hsa-miR-892b, hsa-miR-9-5p, hsa-miR-93-5p, hsa-miR-96-5p, hsa-miR-98-5p

microRNA set: piecemeal microautophagy of the nucleus (GO:0034727)
